Organism: Homo sapiens
Source: Enrichr library Rummagene kinases
Set type: gene sets mined from supplementary tables of open-access papers
Resource: https://rummagene.com/

Genes (62):
HTT, CTBP1, ASPNAT, HAUS3, ZBTB49, LETM1, JAKMIP1, TMEM175, SLBP, MSANTD1, NSG1, ADD1, ADRA2C, EVC, MXD4, OTOP1, STK32B, UVSSA, SLC49A3, CYTL1, GRK4, NSD2, MAEA, RNF212, TNIP2,
ZNF880, IDUA, HGFAC, SLC26A1, DGKQ, DOK7, GAK, NOP14, LRPAP1, CRMP1, MSX1, MAN2B2, FGFR3, TMEM128, TMEM129, RNF4, SLC75A1, FGFRL1, EVC2, SH3BP2, PCGF3, FAM193A, PPP2R2C, CPLX1, ATP5ME,
RGS12, ZFYVE28, SPON2, TACC3, NELFA, STX18, POLN, FAM53A, PDE6B, PIGG, WFS1, LYAR

Gene set: PMC5189935-pmed.1002201.s013.xlsx-HR HER2- Deletion-4P16 3 ERBB2
Study: PMC5189935
